Organism: Homo sapiens
Source: Probes & Drugs

Targets (19):
- ADRA2A (adrenoceptor alpha 2A): biochemical pActivity 6.9; cellular pActivity 6.9
- ADRA2C (adrenoceptor alpha 2C): biochemical pActivity 6.46; cellular pActivity 6.46
- ALDH1A1 (aldehyde dehydrogenase 1 family member A1): biochemical pActivity 4.4
- CHRM1 (cholinergic receptor muscarinic 1): biochemical pActivity 5.34
- CYP1A2 (cytochrome P450 family 1 subfamily A member 2): biochemical pActivity 4.75
- CYP2C19 (cytochrome P450 family 2 subfamily C member 19): biochemical pActivity 7.5
- CYP2C9 (cytochrome P450 family 2 subfamily C member 9): biochemical pActivity 6.8
- CYP2D6 (cytochrome P450 family 2 subfamily D member 6 (gene/pseudogene)): biochemical pActivity 4.9
- CYP3A4 (cytochrome P450 family 3 subfamily A member 4): biochemical pActivity 6.2
- CYP46A1 (cytochrome P450 family 46 subfamily A member 1): cellular pActivity 6.37
- HRH3 (histamine receptor H3): antagonist; biochemical pActivity 7.4; cellular pActivity 7.22
- HRH4 (histamine receptor H4): antagonist; biochemical pActivity 6.95; cellular pActivity 6.9
- HTR1A (5-hydroxytryptamine receptor 1A): biochemical pActivity 5.19
- HTR3A (5-hydroxytryptamine receptor 3A): biochemical pActivity 6.28
- HTR4 (5-hydroxytryptamine receptor 4): biochemical pActivity 5.55
- NFKB1 (nuclear factor kappa B subunit 1): biochemical pActivity 6.5
- NFO: biochemical pActivity 4.45
- SIGMAR1 (sigma receptor chaperone 1): biochemical pActivity 6.74
- THPO (thrombopoietin): biochemical pActivity 5.4

Compound: THIOPERAMIDE
